Set: small frontal bone
Species: Mus musculus (genes given as human orthologs)
Database: Harmonizome dataset MPO Gene-Phenotype Associations
Description: reduced size of the bone forming the forehead and roof of the eye orbit (Mammalian Phenotype Ontology, MP_0004377)
Link: http://www.informatics.jax.org/searches/Phat.cgi?id=MP:0004377
Set type: phenotype
Association: gene-phenotype associations from phenotyping studies of knockout mice
Measurement: association by various assays depending on phenotype

Genes (11):
ALX1, BNC2, GJA1, RPS6KA3, TGFB2, BMP1, NXN, FGFR2, TFAP2A, TCOF1, SCUBE1
